Organism: Homo sapiens
Source: Enrichr library WikiPathways 2024 Human
Set type: genes taking part in a curated pathway
Resource: https://www.wikipathways.org/

Genes (9):
ARG1, ASL, ASS1, CPS1, GLS2, NAGS, OTC, SLC25A13, SLC25A15

Gene list: Urea Cycle And Related Diseases WP4571
